Gene set: regulation of chromatin organization
Species: Homo sapiens
Database: Harmonizome dataset GO Biological Process Annotations 2025
Description: Any process that modulates the frequency, rate or extent of chromatin organization. (Gene Ontology, GO_1902275)
Link: http://amigo.geneontology.org/amigo/term/GO:1902275
Set type: biological process
Association: gene-biological process associations from curated gene annotations
Measurement: association by literature curation

Genes (12):
- BAZ1A (bromodomain adjacent to zinc finger domain 1A)
- HNRNPU (heterogeneous nuclear ribonucleoprotein U)
- LSM11 (LSM11, U7 small nuclear RNA associated)
- MBD3L2 (methyl-CpG binding domain protein 3 like 2)
- MKI67 (marker of proliferation Ki-67)
- MLLT3 (MLLT3 super elongation complex subunit)
- SETD1A (SET domain containing 1A, histone lysine methyltransferase)
- SETD5 (SET domain containing 5)
- SSRP1 (structure specific recognition protein 1)
- TAL1 (TAL bHLH transcription factor 1, erythroid differentiation factor)
- TLK1 (tousled like kinase 1)
- TLK2 (tousled like kinase 2)
